Transcription factor: FOXN1 (forkhead box N1)
Species: Homo sapiens
Database: ChEA3 tissue library, other lower GI
Content: genes co-expressed with the factor in samples of this tissue

Co-expressed genes (300):
RP11-68D16.2, SETP16, HMGB1P37, CNN2P10, RP11-8J9.5, TOX4P1, RP11-83J16.1, TPI1P3, RP11-578F21.9, PFN1P1, RP11-378J18.6, KRT18P21, RPL23AP59, RP11-182N22.7, RP11-274B18.3, RP11-420B22.2, KRT18P26, RP11-314A20.1, TGM7, RP3-453I5.2, VSIG8, PSAT1P3, KRT8P35, RP5-849H19.2, AC104634.3,
AC019050.1, AL353662.1, PLSCR2, RP11-591L14.1, RP4-791C19.1, EIF5AP2, RPL37P15, SERBP1P5, RPL27AP5, BANF1P1, RP11-490K7.1, SLC6A2, CHTF8P1, RP11-332O19.2, MYL6P2, RP11-1029F8.1, RP11-104G3.7, RP11-766H1.1, EIF3KP1, RP11-677O4.4, TAS1R3, SMKR1, KRT18P19, MYL6P3, RP1-97D16.1,
COX7B2, RP11-692N5.2, SPATS1, KAAG1, KRT8P42, NRAP, RP11-3K24.1, RP11-38O23.4, MTND5P12, MYPN, CFAP141, BLACE, NPM2, TYRO3P, POLR2J2, TP53AIP1, HSPD1P6, RP11-74M13.4, RPL5P29, EEF1A1P32, HNRNPUP1, ADAM5, OR6F1, SYCE3, H2BC26,
SUDS3P1, EEF1B2P6, UNC5A, SAA2, GGTLC3, SLC10A6, POLR3GP2, FAM181A, PLEKHA3P1, CCDC60, AF131216.1, MT1B, KIF19, RP11-567O18.1, MPRIPP1, RP11-236P24.1, C11orf97, SUMO4, AC006486.9, SPHKAP, TMEM74, ZNF467, NF1P5, RP9, KRT18P40,
IQCF1, RP11-64K7.1, RPL12P7, DNAAF3, RP11-730A19.5, GOLGA6L17P, DZANK1, HMGB3P27, IL23A, OR7E163P, LARP1P1, GAGE2E, MTND4P2, MUC5B, SPINK6, LRRC43, RP5-854E16.2, TRAV22, RPS3AP33, AC000095.9, AC104532.2, RP11-95M15.2, KB-1562D12.2, RHOV, SETP2,
C2CD4D, AC008069.2, VDAC1P3, OLIG3, RASAL1, KRT19P2, AC138035.3, CRYM, KLRC4, CNFN, RPS8P3, RP1-232L22__B.1, ASB9P1, GLRA3, CCDC28A-AS1, LRRC37A5P, RP11-162G10.1, ALG1L1P, RP11-578F21.6, PRSS48, MEIG1, ZNF90P3, RP11-1012A1.7, CHRNB3, AP000350.10,
RPL35AP19, SETP21, CTB-85P21.1, ZNF169, RP1-309K20.6, RP11-550F7.1, KRT8P8, AC004076.7, GLRX3P2, PRSS33, RP11-142L4.2, SDR16C6P, PLA2G10, PERM1, CIMAP1B, RP11-57B24.1, TLE1P1, ZNF90P1, TMEM78, NEURL3, RPL23AP75, AC005077.14, KRT18P15, RP11-79L9.2, MAEL,
CDKL4, XXCOS-LUCA11.5, MAP3K19, KRT26, SAA1, SFTA2, AC010886.2, CLEC18A, CRYBB2, RP11-360O19.5, CTF2P, LRRC61, CFAP73, RP11-67P15.1, SPMIP6, P2RY4, GPR26, CDK4P1, MAL, TYW1B, DYNLT2B, IL12B, RP11-397G5.2, RP11-337A23.5, LMX1B,
WBP2NL, AC006978.6, PRLHR, TRIM50, RP11-1029M24.1, LLNLF-176F2.1, SPSB2, AC006042.8, SYTL3, DEFB4B, HMGB1P26, MBL3P, DMTN, GTSF1, RP11-398J16.1, C5orf46, HES2, BORCS6, NBPF26, BOLA2P1, PDZK1IP1, GSTA3, RPL23AP57, FXYD2, ZSWIM3,
HABP2, TMEM41A, CIMIP1, SERPINA6, TTC29, FGF18, OBSCN-AS1, SP3P, RPL7AP4, ARHGAP19-SLIT1, ITGB7, RP11-558O12.1, ROPN1L, RP11-6K23.1, PLAAT2, PAEP, GGT2P, CCNO, RASSF10, RPL23AP43, LTF, RP11-445N18.3, PDILT, ARL4AP2, PCDH11Y,
CFAP96, RNLS, BEST3, ISG20L2, MORN5, SEPTIN7P9, AL161905.1, DHDH, RP11-506K19.1, ASPNAT, TSSK3, AC241585.1, RIIAD1, LCMT2, LOC102723475, CFAP299, RP11-426L16.10, TEKT4, TBC1D22B, RP11-460N20.7, SKAP1, ABC13-47488600E17.1, RP11-709P2.1, KCNH8, SLC6A16,
PRMT9, IGLV7-46, TMEM163, RTN4RL1, HFE, TMPRSS11BNL, RP11-615J4.4, LDLRAD1, UBE2HP1, KIF27, FAM167B, RP11-113C12.2, AURKC, AC007040.11, AMYP1, ZFHX2, RP11-710M11.1, CNGA4, AMY2A, FAM221A, CHURC1-FNTB, RP1-281H8.3, RBM44, TMEM145, PLPP5
